GO term: isopentenyl diphosphate biosynthetic process, mevalonate pathway
Species: Bos taurus
Database: Gene Ontology annotations
Description: The chemical reactions and pathways resulting in the formation of isopentenyl diphosphate, via the intermediate mevalonate. This pathway converts acetate, in the form of acetyl-CoA, to isopentenyl diphosphate (IPP), the fundamental unit in isoprenoid biosynthesis, through a series of mevalonate intermediates.
Identifier: GO:0019287
Synonyms: Ac-MVA pathway; acetate-mevalonate pathway; isopentenyl diphosphate anabolism, mevalonate pathway; isopentenyl diphosphate biosynthetic process via mevalonate; isopentenyl diphosphate formation, mevalonate pathway; isopentenyl diphosphate synthesis, mevalonate pathway
Parent terms: is a acetyl-CoA metabolic process; is a isopentenyl diphosphate biosynthetic process
Aspect: biological process
Evidence codes: IBA biological aspect of ancestor; IEA electronic annotation

Genes annotated directly (4):
- HMGCR (3-hydroxy-3-methylglutaryl-CoA reductase): involved in, IEA
- PMVK (phosphomevalonate kinase): involved in, IBA; IEA
- MVK (mevalonate kinase): involved in, IBA; IEA
- MVD (mevalonate diphosphate decarboxylase): involved in, IEA; IBA
